Organism: Mus musculus
Source: miEAA, miRTarBase mature

microRNAs (6):
- mmu-miR-541-5p
- mmu-miR-669m-3p
- mmu-let-7b-5p
- mmu-miR-30e-5p
- mmu-miR-467f
- mmu-miR-582-5p

microRNA set: Kcnc2
